cellular response to drug
Homo sapiens, miEAA, miRPathDB GO Biological process mature

microRNAs (54):
hsa-miR-1-3p hsa-miR-101-3p hsa-miR-107 hsa-miR-1179 hsa-miR-124-3p hsa-miR-125b-1-3p hsa-miR-126-3p hsa-miR-130a-3p hsa-miR-133b hsa-miR-135a-5p hsa-miR-135b-5p hsa-miR-138-5p hsa-miR-145-5p hsa-miR-146a-5p hsa-miR-153-3p hsa-miR-155-5p hsa-miR-181a-5p hsa-miR-182-5p hsa-miR-18a-5p hsa-miR-196b-3p hsa-miR-199a-3p hsa-miR-199a-5p hsa-miR-200a-3p hsa-miR-200b-3p hsa-miR-200c-3p
hsa-miR-206 hsa-miR-21-5p hsa-miR-22-3p hsa-miR-221-3p hsa-miR-223-3p hsa-miR-25-3p hsa-miR-26a-5p hsa-miR-27a-3p hsa-miR-27a-5p hsa-miR-29a-3p hsa-miR-29b-3p hsa-miR-30a-5p hsa-miR-30c-5p hsa-miR-324-5p hsa-miR-33a-5p hsa-miR-34a-3p hsa-miR-34a-5p hsa-miR-369-5p hsa-miR-429 hsa-miR-451a hsa-miR-494-3p hsa-miR-6090 hsa-miR-663a hsa-miR-9-3p hsa-miR-9-5p
hsa-miR-92a-1-5p hsa-miR-92a-3p hsa-miR-935 hsa-miR-96-5p
